Set: HP_ANGULATED_MUSCLE_FIBERS
Species: Homo sapiens
Database: MSigDB 2026.2.Hs, Human Phenotype Ontology
Description: Angulated muscle fibers. Normal muscle fibers are polygonal-shaped in cross section, are multinucleated, and have minimal amounts of endomysial connective tissue. In contrast, angulated (also known as angular) muscle fibers have long and narrow vertices (corners) with sharp edges and a pointed tip. [PMID:22938878, PMID:32529201]
Exact source: HP:0034045

Members (10):
SPTLC1, SMN1, LRIF1, BAG3, TPM2, PABPN1, ANXA11, TRIP4, GDAP1, RFC4
